GO term: glucuronoside transmembrane transporter activity
Species: Sus scrofa
Database: Gene Ontology annotations
Description: Enables the transfer of a glucuronosides from one side of a membrane to the other. Glucuronosides are any compound formed by combination of glycosidic linkage of a hydroxy compound (e.g. an alcohol or a saccharide) with the anomeric carbon atom of glucuronate.
Identifier: GO:0015164
Synonyms: glucuronide transporter activity
Parent terms: is a carbohydrate derivative transmembrane transporter activity
Aspect: molecular function
Evidence codes: IEA electronic annotation

Genes annotated directly (1):
- ABCC3 (ATP binding cassette subfamily C member 3): enables, IEA
